# CEBPG (CCAAT enhancer binding protein gamma)

Organism: Homo sapiens
Source: ChEA3 tissue library, fibroblast
Content: genes co-expressed with the factor in samples of this tissue

Co-expressed genes (300):
ZNF768, HEY1, BARHL2, POU4F1, ASNS, KRTAP19-1, DUSP15, PDX1, LBX1, NUP62CL, NKX2-5, YARS1, CDX2, ATF4, MTHFD2, DDIT4, DADB-110M10.7, XXBAC-BPG32J3.19, PSAT1, GPR27, E2F6P4, XPOT, TARS1, NHLH2, RPS2,
H1-0, PRDM13, FOXC1, SESN2, HOXD13, ZNF703, RHOXF1P3, RADX, RPS4X, HMX1, RPL39, MARS1, TOMM20, CDC7, NKX2-4, HAPLN2, TRIB3, DDX17, CDC25A, RHOXF1, USP1, EN2, ZNF711, AMOT, PHGDH,
ZNF24, CLEC4F, RP11-364B14.3, XBP1, SHMT2, SMIM45, SHISA8, SLC3A2, RNF138, MST1, EXO1, FEM1B, EIF4EBP1, GARS1, RPL4, CRYGD, RP6-24A23.6, PAN2, HOXB9, PRSS30P, HSPA13, AARS1, TMEM183A, TCEA1, TSC22D3,
LONP1, CKMT1B, RPRD1A, DHFR, FBXW11, IARS1, CBY2, HSPA9, DIPK1B, HMGN1, CYP4F32P, NUP133, BCOR, ZNF664, BEX2, ESX1, FAM199X, SPINK2, CRKL, GPT2, SCML1, U2SURP, GOLGA2P7, RBM11, DCLRE1A,
STOX1, PRRT4, SERBP1, CSNK1E, AFDN, MAZ, ENSA, RAC3, SARS1, SLAIN1, LMTK1, PCK2, PANK3, MAPK15, RPL41P2, RSL24D1, IRS4, CDT1, AGTPBP1, AK2, MESP1, RCN2, H3-3A, TRAV19, UBA2,
HS6ST2, SPDYC, RHEB, LIN9, RPL36A, ZBTB33, FOXN4, SLC38A1, UBE2D2, CKMT1A, CRYGFP, RMND5A, EEF1G, EMD, TFAM, RPP25, DEK, CBS, DESI2, RPS6, RP5-862P8.2, RNF40, CD207, GSTM3P1, BOD1,
SEPHS2, FBXL3, GRK6, CCDC117, CEBPA, IFRD1, DTL, ADCK2, PPP1R8, ZBBX, KCTD15, LUC7L2, IGLVIVOR22-1, PARP1, KLHL14, VARS2, GLO1, TAF5L, FLT4, MAGEB18, MIEF1, BTAF1, FGF21, HIC2, MST1P2,
DENND11, RHOXF1P1, NEMP1, SRSF1, ODC1, TUSC1, RRP1B, SLC1A4, NUP205, PYCR2, RPS7, CEP120, GBX1, MYBL2, ARL5B, UBTD2, EEF2, VEGFA, HAUS6, HELT, DHX30, NDFIP1, PDXP, TUBBP5, YY1,
CGGBP1, GMFB, ZMYND19, TMED10, RPL24, MYO3A, TIMCC, OBI1, PYGL, LARS1, RNF187, PAGE4, KLHDC3, MAGEB2, TAF4B, ELP1, TRAV18, HES4, RBBP8, UQCRFS1, GPC3, TIMM44, RASGEF1C, TWNK, HNRNPA0,
ZBTB10, ZRANB2, EMX1, OSBPL6, NUPR1, ZCCHC3, ARL5A, ZNF48, PPP2CA, GABPA, C8orf33, ST13, ERICH2, LHX6, RAB4A, PPP2R5D, CA8, HNRNPK, MAML1, MCMBP, RPS15A, TOMM70, LRATD2, GNA13, KDM7A,
PJA1, CREBZF, ZNF146, TMED2, RBM8A, POGK, RSL1D1, TP53RK, EPB41, CISD2, RBBP4, RAB39B, MIER3, CDS1, PPP4R3A, WDR33, LSM14A, KLHL23, GRB10, ABHD13, DERL3, CARS1, FOXRED2, RP11-179A10.2, RPS8,
COXFA4, RPL26, TUSC2, PDCD2, ETF1, EZHIP, EGLN1, COQ8A, C1orf52, CANX, SMIM13, EMB, NOL7, KLHL15, PYCR1, WDR5, E2F1, JPT2, EPRS1, NUS1, SYNGR4, DDX18, PNRC2P1, USP8, SUMO2
